microRNA set: SLC45A4
Species: Homo sapiens
Database: miEAA, NPInter mature

microRNAs (4):
- hsa-miR-4500
- hsa-miR-3180-3p
- hsa-miR-4458
- hsa-miR-98-5p
